Pstpip2
Mus musculus, miEAA, miRTarBase mature

microRNAs (14):
mmu-miR-297b-5p, mmu-miR-675-3p, mmu-miR-466k, mmu-miR-466d-5p, mmu-miR-297c-5p, mmu-miR-511-3p, mmu-miR-466e-5p, mmu-miR-466l-5p, mmu-miR-466a-5p, mmu-miR-466i-5p, mmu-miR-297a-5p, mmu-miR-1187, mmu-miR-466p-5p, mmu-miR-1198-5p
